Relations of Homo sapiens CD3E in curated interaction databases, through Pathway Commons

CD3E interacts with ADAM33 (BioGRID) [PMID 32296183]; BNIP3 (IntAct/BioGRID) [PMID 32296183]; BRI3BP (BioGRID) [PMID 33961781]; CCR7 (IntAct) [PMID 22922463]; CD247 (IntAct/BioGRID) [PMID 14523017, 25241761]; CD38 (BioGRID) [PMID 14523017]; CD3D (BIND/IntAct) [PMID 2138083, 15534202, 20890284]; CD3G (IntAct/BioGRID) [PMID 2138083, 9582308, 20890284]; CD79B (HPRD) [PMID 7541024]; COPG2 (BioGRID) [PMID 33961781]; CRYGS (BioGRID) [PMID 33961781]; CSK (BioGRID) [PMID 8621646]; DNAJC16 (BioGRID) [PMID 33961781]; DPY19L1 (BioGRID) [PMID 33961781]; EPS8 (IntAct) [PMID 17617578]; EPS8L1 (IntAct/BioGRID) [PMID 17617578, 18644376]; EPS8L2 (IntAct) [PMID 17617578]; EPS8L3 (IntAct) [PMID 17617578]; FAM241B (IntAct/BioGRID) [PMID 26186194, 28514442, 33961781]; FZD6 (BioGRID) [PMID 33961781]; GHDC (IntAct/BioGRID) [PMID 26186194, 28514442, 33961781]; GP1BB (IntAct/BioGRID) [PMID 26186194, 28514442]; GPX8 (BioGRID) [PMID 33961781]; GRAMD1A (BioGRID) [PMID 33961781]; HLA-A (IntAct/BioGRID) [PMID 26186194, 28514442].
CD3E interacts with HS2ST1 (BioGRID) [PMID 33961781]; ITFG1 (BioGRID) [PMID 33961781]; ITPRIPL1 (BioGRID) [PMID 26186194, 33961781]; JAK3 (BioGRID) [PMID 11349123]; LAG3 (HPRD) [PMID 9780176]; LAT (BioGRID) [PMID 14523017]; LCK (IntAct/BioGRID/HPRD) [PMID 11855827, 14523017]; LNPEP (IntAct/BioGRID) [PMID 26186194, 28514442, 33961781]; LRFN1 (BioGRID) [PMID 33961781]; LRRC8A (BioGRID) [PMID 33961781]; MUC15 (IntAct/BioGRID) [PMID 32296183]; NCK1 (IntAct/BioGRID/HPRD) [PMID 12110186, 17617578, 18955169]; NCK2 (IntAct/BioGRID) [PMID 12110186, 17617578, 32296183]; NCL (BioGRID/HPRD) [PMID 11115514]; NCR1 (IntAct) [PMID 9625766]; PIK3R1 (BioGRID) [PMID 9312149, 19190244]; PIK3R2 (BioGRID) [PMID 19190244]; PKMYT1 (IntAct/BioGRID) [PMID 32296183]; POLR1G (BioGRID/HPRD) [PMID 10373416]; PTPN22 (IntAct/BioGRID/HPRD) [PMID 16461343]; RDH11 (BioGRID) [PMID 33961781]; RETREG3 (BioGRID) [PMID 33961781]; RNF149 (BioGRID) [PMID 33961781]; ROR2 (BioGRID) [PMID 33961781]; SCNN1A (BioGRID) [PMID 33961781].
CD3E interacts with SHC1 (IntAct/HPRD) [PMID 11855827]; SNTA1 (BioGRID) [PMID 15123239]; SYK (BIND/IntAct/BioGRID) [PMID 7761456, 9698567]; TGFBR1 (BioGRID) [PMID 33961781]; TM2D3 (IntAct/BioGRID) [PMID 26186194, 28514442]; TMEM106C (BioGRID) [PMID 33961781]; TMEM131L (BioGRID) [PMID 33961781]; TMEM259 (BioGRID) [PMID 33961781]; TMEM30A (BioGRID) [PMID 33961781]; TMEM59L (BioGRID) [PMID 33961781]; TMEM9 (BioGRID) [PMID 33961781]; TOP2B (BioGRID/HPRD) [PMID 8626450]; TRAT1 (HPRD) [PMID 9687533]; UBASH3A (BioGRID) [PMID 31659016]; UNC119 (HPRD) [PMID 14757743]; VANGL1 (BioGRID) [PMID 33961781]; WFS1 (BioGRID) [PMID 33961781]; ZAP70 (IntAct/BioGRID/HPRD) [PMID 7528772, 7761456, 8366117, 8647168, 8906806, 11855827]; ZFPL1 (IntAct/BioGRID) [PMID 32296183].
CD3E is in a complex with CD247 (IntAct) [PMID 14681455, 15343367, 16418397, 23348415, 28920588, 29789755 and 2 more]; CD3D (IntAct) [PMID 14681455, 15343367, 29789755, 31461748]; CD3G (IntAct) [PMID 14681455, 15343367, 16418397, 23348415, 28920588, 29789755 and 2 more]; TRAC (IntAct) [PMID 14681455, 15343367, 29789755, 31461748]; TRBC1 (IntAct) [PMID 14681455, 15343367, 29789755, 31461748]; TRBC2 (IntAct) [PMID 14681455, 29789755, 31461748]; TRDC (IntAct) [PMID 14681455, 16418397, 23348415, 28920588, 30976362, 31461748]; TRGC1 (IntAct) [PMID 14681455, 16418397, 23348415, 28920588, 30976362, 31461748]; TRGC2 (IntAct) [PMID 14681455, 16418397, 23348415, 28920588, 30976362, 31461748].